# Spasmodic dysphonia

Organism: Homo sapiens
Source: Enrichr library Rare Diseases GeneRIF Gene Lists
Set type: genes associated with a disease
Resource: https://www.ncbi.nlm.nih.gov/gene/about-generif

Genes (12):
MATR3 TTR KCNK9 BAG3 GCH1 THAP1 GJB1 GNAL TUBB4A TOR1A ASAH1 TWNK
